Organism: Homo sapiens
Source: Harmonizome dataset PFOCR Pathway Figure Associations 2023
Set type: pathway

Genes (12):
- OAZ2 (ornithine decarboxylase antizyme 2)
- OAZ1 (ornithine decarboxylase antizyme 1)
- MYCN (MYCN proto-oncogene, bHLH transcription factor)
- SMOX (spermine oxidase)
- PAOX (polyamine oxidase)
- OAZ3 (ornithine decarboxylase antizyme 3)
- SMS (spermine synthase)
- SRM (spermidine synthase)
- AZIN1 (antizyme inhibitor 1)
- AMD1 (adenosylmethionine decarboxylase 1)
- SAT1 (spermidine/spermine N1-acetyltransferase 1)
- MYC (MYC proto-oncogene, bHLH transcription factor)

Gene list: PMC2923453__F1
Molecular Pathways: Disrupting polyamine homeostasis as a therapeutic strategy for neuroblastoma (Pathway Figure Optical Character Recognition, )
Study: PMC2923453
Link: https://pfocr.wikipathways.org/figures/PMC2923453__F1.html
